Organism: Homo sapiens
Source: DGIdb

Targets (4):
- PDE4B (phosphodiesterase 4B): inhibitor; GuideToPharmacology
- PDE4A (phosphodiesterase 4A): inhibitor; GuideToPharmacology
- PDE4D (phosphodiesterase 4D): inhibitor; GuideToPharmacology
- PDE4C (phosphodiesterase 4C): inhibitor; GuideToPharmacology

Compound: RS-25344
